Premenopausal breast cancer
Homo sapiens, DisGeNET, all sources

UMLS: C0741682
Class: Neoplastic Process

Score below 0.1, mostly text-mined (51):
TP53, IGF1, ESR1, BRCA1, COMT, CYP19A1, CCND1, CYP1B1, CYP17A1, ERBB2, LEPR, MDM2, VDR, MUC16, NAT2, AMH, BRCA2, CD44, CDX2, NQO1, FGFR2, GSTM1, GSTT1, HSD17B1, IGFBP3,
IL1A, IL1B, IL1RN, IL2, IL2RA, IL3, IL4, IL6, IL6R, IL10, LEP, LHCGR, MET, MMP11, MTHFD1, PGR, ABCB1, SLAMF1, PER3, POC1A, FOXP3, RSF1, CHRAC1, UGT1A1, BCAS3,
ZNF331
